Organism: Homo sapiens
Source: DGIdb

Targets (4):
- CRBN (cereblon): inhibitor; CGI, CIViC, ChEMBL, GuideToPharmacology
- CUL4A (cullin 4A): inhibitor; ChEMBL
- DDB1 (damage specific DNA binding protein 1): inhibitor; ChEMBL
- RBX1 (ring-box 1): inhibitor; ChEMBL

Compound: POMALIDOMIDE
